GO term: superoxide dismutase activity
Species: Xenopus tropicalis
Database: Gene Ontology annotations
Description: Catalysis of the reaction: 2 superoxide + 2 H+ = O2 + H2O2.
Identifier: GO:0004784
Synonyms: superoxide:superoxide oxidoreductase activity
Parent terms: is a antioxidant activity; is a oxidoreductase activity, acting on superoxide radicals as acceptor
Aspect: molecular function
Evidence codes: IBA biological aspect of ancestor; IEA electronic annotation

Genes annotated directly (5):
- sod1 (superoxide dismutase 1): enables, IEA; IBA
- cygb (cytoglobin): enables, IEA
- sod2 (superoxide dismutase 2): enables, IEA; IBA
- gby (globin Y): enables, IEA
- sod3 (superoxide dismutase 3): enables, IEA; IBA
